Organism: Homo sapiens
Source: Harmonizome dataset HMDB Metabolites of Enzymes
Set type: metabolite
Association: protein-metabolite associations by manual literature curation
Measurement: association by literature curation

Genes (34):
APOA1, APOA4, APOA5, APOB, APOC3, APOE, CD36, CEL, CES1, CETP, CPT1A, CPT1B, CPT2, DGAT1, DGAT2, LIPA, LIPC, LIPE, LIPF, LIPG, LPL, MGLL, MOGAT1, MOGAT2, MOGAT3,
MTTP, P4HB, PLB1, PNLIP, PNLIPRP1, PNLIPRP2, PNPLA3, PNPLA4, SLC27A1

Gene list: TG(18:3(9Z,12Z,15Z)/20:5(5Z,8Z,11Z,14Z,17Z)/22:6(4Z,7Z,10Z,13Z,16Z,19Z))
Link: http://www.hmdb.ca/metabolites/HMDB55335
